Gene list: MP:0002624 abnormal tricuspid valve morphology
Species: Mus musculus
Database: Enrichr library MGI Mammalian Phenotype 2017
Set type: genes associated with a phenotype

Genes (11):
Adam19, Idua, Adam17, Nfatc1, Col18a1, Rxra, Igf2r, Hbegf, Hey2, Pdlim7, Ift140
